# Elliptocytosis

Organism: Homo sapiens
Source: Harmonizome dataset DisGeNET Gene-Phenotype Associations
Set type: phenotype
Association: gene-phenotype associations curated from genetic association studies
Measurement: genetic association by data aggregation from genome-wide association and other genetic association studies

hematologic disorder in which an abnormally large number of erythrocytes are elliptical rather than the typical biconcave, disc shape (Mammalian Phenotype Ontology, MP_0009547)

Genes (12):
ACSL4, SLC4A1, TRNT1, SPTA1, KCNE5, EPB42, AMMECR1, EPB41, NHLRC2, GATA1, SPTB, GYPC

Link: https://www.disgenet.org/browser/0/1/0/C1851741
